Transcription factor: RUNX2 (RUNX family transcription factor 2)
Species: Homo sapiens
Database: ChEA3 tissue library, liver
Content: genes co-expressed with the factor in samples of this tissue

Co-expressed genes (300):
KLRC1, CXCR4, BTG1, SYTL3, CXCR6, P2RX5, PIK3IP1, TXK, PARP8, TNFSF8, TMEM247, PVRIG, DUSP1, TSC22D3, TOX, GZMK, FYN, ETS1, CD96, BCORP1, FOS, CMC1, EOMES, ARHGAP9, YPEL1,
SLC20A1P2, KIR2DL2, RP11-705C15.2, TIGIT, GPR68, IL2RB, RP11-277P12.6, CCL3, SLAMF6, RP4-742C19.12, WBP1LP1, SIRPG, RP11-452K12.6, KLRC3, ACAP1, CDK5R1, PTGDR, ZFP36L2, ADGRE5, APBA2, RASA2, TRBVB, KLRF1, TRBJ1-1, PRKCH,
NCR1, RGS1, RPL38P4, ALOX5AP, DUSP2, AOAH, TRBJ1-3, LSM6P2, CD160, TRBJ1-4, RHOH, KLRB1, KLRK1, CD38, TOMM20P2, CD3E, TRGJP2, UBASH3A, FSD1, RP11-1094M14.7, TRAJ48, PWWP2AP1, TRGV10, SASH3, NLRC3,
COLQ, LAT2, IL16, GU182338.2, GU182360.3, TRAJ60, FCMR, LAX1, PTPN22, IKZF3, TRGV9, RP11-553L6.3, IGHV1OR15-1, RP11-294C11.4, SYK, ZFP36, RCBTB2, RP11-167N4.4, RASAL3, H3-3B, PIK3CD, TRBC1, KIR2DL4, RP11-848P1.7, ZDHHC20P1,
TMIGD2, IFNL1, TCIRG1, TRBJ2-4, IPCEF1, RP11-182I10.2, JAK1, RP4-738P11.4, AC024361.1, GZMOP, CTD-2320J21.1, PPP1R15A, CYTIP, PTGER4, TRBJ1-5, KLRD1, DENND2D, CARMIL2, MYBL1, PTPRC, CCL4, SIPA1, TRBV16, RP11-46H11.2, SLC4A10,
RP11-229C3.4, RASSF1, MATK, PITPNC1, RP11-402J7.2, STAT4, AC013264.1, SEPTIN1, CCND3, TRGV7, GIMAP6, APOBEC3G, JAKMIP1, PTPRCAP, CLDND1, KLRC2, INPP5D, PSTPIP1, STK17A, RASGRP1, RP1-107N3.2, MCTP2, AC004824.1, AC004824.2, RASSF5,
RPL37P10, CD69, RP11-23J18.1, MYLIP, SLFN12L, TRBJ1-6, PPP1R16B, USP28, RP11-1252D15.1, TRAT1, TMC8, TRBV12-2, LCK, CTD-2576D5.3, LCP1, PDE7A, GZMA, TRBJ2-1, RP11-95M15.2, SRSF5, TRBJ1-2, ARAP2, TRAJ43, CD244, CTC-550B14.10,
FTH1P22, HMGB3P32, LINGO3, TRGV8, SRSF7, DDX5, STK17B, TRAF3IP3, KIR3DP1, IKZF1, CARD11, RAC2, SH2D1B, IL12RB2, ARHGAP45, ANXA2R, PIK3R5, KLRC4-KLRK1, STK4, NFKBIA, CD247, LY9, RP11-39H3.1, CD7, CYRIB,
CTC-303L1.1, SIGLEC7, RP11-483E23.7, GFI1, PYHIN1, TRBJ2-2P, TRBJ2-3, DEF6, AC006989.2, YWHAQP6, ARID5A, RCSD1, EIF4A1P12, TAGAP, FGD3, TRGJP1, PARVG, TRGC1, INPP4A, PTGER2, LPXN, TRDJ1, TRGC2, CORO7, PIM2,
CARD17P, ZNF831, TRBJ2-2, RP5-859I17.2, SLA, TRBVA, RP11-282M24.1, SH2D2A, GPATCH8, SIGLEC17P, STK10, RUNX3, PTPN4, TBCC, SLAMF7, CLEC2B, SUMO2P5, DND1P1, RP11-686D22.10, RP11-75L1.6, RPL29P29, TRAJ42, GNGT2, TRBC2, FASLG,
RP11-354B3.1, PLCL2, BTBD6P1, ELMO2, TBC1D10C, E2F3P1, XCL1, SH2D1A, STIM2, GPR171, HNRNPA1P70, AC107982.4, ARHGAP30, GIMAP1-GIMAP5, GPR65, GNG2, TRDC, KLRG1, THEMIS2, JUNB, ARF6, DENND1C, RP11-409K20.7, TOX2, ITK,
KRT73, RP11-1094M14.8, ITGAL, CLNK, SYNRG, RP11-640B6.1, HSH2D, SNX20, HCST, CD53, RP11-294C11.5, AC079199.2, SEPTIN2P1, TRAF5, SIDT1, FGR, WIPF1, MOB3A, OR1F2P, TRAPPC10, LSP1, KLRC4, PRKCQ, RP11-693N9.2, AGTRAP
